Organism: Xenopus laevis
Source: Gene Ontology annotations
Aspect: molecular function
Evidence codes: IEA electronic annotation

Genes annotated directly (2):
- nudt4.L (nudix hydrolase 4 L homeolog): enables, IEA
- nudt4.S (nudix hydrolase 4 S homeolog): enables, IEA

GO term: diphosphoinositol-polyphosphate diphosphatase activity
Catalysis of the reaction: diphospho-1D-myo-inositol polyphosphate + H2O = 1D-myo-inositol polyphosphate + phosphate.
Identifier: GO:0008486
Synonyms: diphospho-myo-inositol-polyphosphate diphosphohydrolase activity; diphosphoinositol polyphosphate phosphohydrolase activity; diphosphoinositol-polyphosphate phosphohydrolase activity
Parent terms: is a pyrophosphatase activity
